ZBTB32 (zinc finger and BTB domain containing 32)
Homo sapiens, ChEA3 tissue library, lymphatic

Content: genes co-expressed with the factor in samples of this tissue

Co-expressed genes (300):
KCNQ1, HLA-L, CCDC200, IL9RP3, LASP1NB, GTF2IP12, RP11-1277A3.2, CCDC180, CROCCP3, RELT, EIF4ENIF1, RP11-177B4.1, SLC68A1, RP11-353N4.5, AL365273.1, FAM91A3P, MNT, NPPA, AF011889.5, ZFP41, RP11-458D21.5, RPL23AP34, KCNJ13, ANKRD18DP, OR5BK1P,
RP11-274B21.2, PPP1R9B, GBGT1, CCDC150P1, RBBP4P2, KIAA1614, PRSS51, PDPK2P, INCA1, CAPN3, LINC00431, COCH, HAPSTR1, GANC, PFN1P6, CADM3, SDHAP1, RP11-50E11.2, BPIFB9P, RP11-55J15.2, RP11-403I13.4, DUS2, RP11-244E17.1, IQCC, PPP1R2P10,
RP11-403I13.9, ANKRD20A5P, MLYCD, TMEM191C, PFN1P3, GFOD3P, RP11-504P24.3, PPP1R2P1, CCDC197, RPL23AP1, FBXO24, GPR79P, CCDC196, RP11-23J9.7, STRIP1, XXBAC-BPG32J3.20, AC004381.8, RP11-574K11.31, OR2A1, TAOK1, LRRC37BP1, AC016582.2, MATN1, RP11-382B18.5, BRD3OS,
IGLL3P, TRIM17, TANGO6, AC010547.9, PCBP2, ADRB3, RP11-505K9.4, LINC01347, ST3GAL1P1, RP11-108M9.5, RPL23AP87, RP11-69H7.2, POLR1HASP, PKD1L3, RP11-23J9.6, CR848007.2, ACYP2, AC000095.12, AC007272.3, MICE, LIMD1, E2F4, XX-FW81066F1.2, TEN1, RP13-210D15.9,
R3HDM2, C16orf82, RPS21P4, XXBAC-BPG181B23.6, CYP4F25P, INSL6, RP11-104G3.2, RP11-763B22.3, RP11-402G3.3, SEPTIN14P19, ZNRF2P2, INHCAP, BP-2171C21.2, LINC00674, RP5-1059H15.1, ADAM20P1, LBX2, PMM2, YTHDF3, ALX3, LRRC8B, TPTE, RNY4P13, CST13P, RP11-231C14.6,
CTD-2666L21.1, ANKRD18CP, KIAA0040, PRM2, PDZK1P1, TMEM191A, BRI3BP, ZNF267, RP11-295P9.13, CCDC192, ZMYND10, NRN1L, RP4-777O23.3, NT5C1B, MRPL35P3, RP11-756A22.7, CCDC32, RP11-74M13.5, ZCCHC18, AC025263.3, SH3BP1, NKX6-2, TP53TG3D, RP11-236F9.2, GRIP2,
ZFP90, RP11-343C2.7, RP11-755J8.1, RP1-172H20.4, UBXN8, ZNF761, ERVK3-1, BMS1P21, RP11-474N8.9, BMS1P4, SULT1A2, GCSHP3, BCLAF3, TMEM191B, CDRT15, CXorf51B, HCG27, AP005242.1, TUBA3C, RRN3P2, SCIMP, ANO5, RP11-266K4.1, H3P4, RP11-384K6.6,
GLUD1P2, RP13-33H18.1, ULK4P2, BTNL10P, CSPG4P5, PRB3, TMC3, SCAMP1, CATSPERZ, RP11-84A14.6, FTCDNL1, PIK3R6, SEC22B, RAB28P5, RP11-550I24.3, FDPSP7, AC009120.3, DEFB109A, SRP54-AS1, RP11-894J14.5, FER1L5, AMZ1, AC007875.2, RP11-113D6.10, FAM91A1,
RP11-574E24.3, RP11-262H14.11, TRGV1, PDPR, RP11-250H24.2, RP4-758J24.4, OR2C3, AC005154.7, RP11-690I21.3, RP11-407P15.1, ZNF383, ERVMER34-1, ABHD16A, TCTN2, FRG2KP, SLC71A3P, CECR7, RP11-553K23.2, DEFB109D, AC008694.3, RP11-43F13.1, PFN1P4, TPTE2P2, AC093642.5, RPS6KB2,
RP5-937E21.8, RP11-213G2.1, TSTD3P, CD99P1, SUGT1, CH17-472G23.2, RPSAP65, GRIFIN, LRRC7, PSPC1P1, H2BP2, CT83, PDPK1, ADAM7, TAF1, GNRHR, PARGP1, NUTM2D, RP11-195F19.5, C6orf47, GAPDHS, MRPL46, PPP1R2B, RP11-368M16.7, ZNF705EP,
RP11-495P10.10, ZNF710, PPP1R2P4, RP11-402G3.5, PFN1P8, AC096579.13, H2BC1, TAS2R12P, HSFY2, VPS11, AC144568.4, TRGV2, ZNF765, TAS2R1, RP11-369J21.13, ARIH2, NUPR2, RP11-249L12.1, HCG22, SMIM10L2B, RP11-480I12.9, AC023908.1, RP11-403P17.5, SCAND2P, RP1-152L7.5,
SERGEF, C3orf38, RP13-228J13.10, SHISA6, TRPC5OS, RFPL3S, SMURF2P1, RP11-141C7.2, ZNF550, SLC30A5, KCTD11, OS9, RP11-1280N14.3, NEURL4, GS1-259H13.13, RP11-128B16.5, DCP1A, RP11-1223D19.1, AC005779.2, ZC3H6, ESRRAP2, PPP1R2, TUBA3E, EFR3B, JRK
